cell projection membrane
Canis lupus familiaris, Gene Ontology annotations

The portion of the plasma membrane surrounding a plasma membrane bounded cell surface projection.

Identifier: GO:0031253
Parent terms: is a plasma membrane region; part of plasma membrane bounded cell projection
Child terms with annotated genes: lamellipodium membrane (23); uropod membrane (1); pseudopodium membrane (1); brush border membrane (28); filopodium membrane (10); microvillus membrane (16); ruffle membrane (60); neuron projection membrane (36); muscle cell projection membrane (2); ciliary membrane (56)
Aspect: cellular component
Evidence codes: IBA biological aspect of ancestor; IEA electronic annotation

Genes annotated directly (2):
- FSCN1 (fascin actin-bundling protein 1): is active in, IBA | located in, IEA
- FSCN3 (fascin actin-bundling protein 3): is active in, IBA | located in, IEA

Genes annotated directly: located in, IEA (6):
CTNNB1, DLG1, DMTN, P2RY12, POPDC1, RAB35

Further genes annotated to more specific terms (214):
SH3YL1, PDPN, SLC17A4, GRIA1, PTPRH, BBS5, ITGA3, TTC8, DRD1, ITGB1, CD36, LOC119866928, EPHA2, AIF1L, APC2, ANTXR1, GABRA2, GRK2, KCNN4, ATP6V0A4, PKHD1L1, EVC, PROM1, BBS2, LOC484897,
EPS8L2, RPS3, SLC75A1, EFCAB7, RAB25, CHRNA7, RIPOR2, CDHR1, PACSIN1, PLD2, CNGA4, GPER1, MC4R, GPR45, PKD2L1, GABRA4, EGFR, SYNJ2, PKD1L1, ADGRE2, PSD4, HIP1R, GPR157, FZD9, UMOD,
GABRA5, MICALL1, MACF1, FAP, SLC7A8, EHD1, ITGA5, CLCN2, LOC119868838, CDHR2, PSD3, ANK3, CIB1, SHISA9, GABRG3, ARHGEF2, BBS4, MOSMO, LOC403934, NHERF1, ARL6, TMEM17, BBIP1, SLC3A1, GUCA1A,
ATP6AP2, RAB40B, SHISA7, SLC7A11, GAP43, CUBN, SHISA8, SLC11A2, TESC, ITGB3, RHO, EHD3, INPP5K, FAM107A, CDHR5, ADCY3, MTSS2, SGCE, ICAM5, ARL13B, TMEM231, PDE6B, C2CD5, DAGLA, GNA12,
LAMP5, GABRA1, ITGAV, PLEKHO1, AKAP5, PODXL, GABRE, EVC2, ARPC1A, CYBRD1, PLEK2, DLC1, PLCG2, MYO6, A0A8I3P5T9, KCNC4, PDE6G, THEM4, CNGB1, KCNB1, WWC1, PRCD, ERBB2, SSTR3, MYO10,
VASP, GUCA1C, SH3BGRL3, EPS8L1, CIB3, GNA13, FGR, SHISA6, PSD2, TRPM6, SLC6A18, GABRG2, PDE6H, DRD5, CDC42, PKD2, AMN1, GABRG1, APPL2, PDE6C, BBS1, APC, AIF1, LRP2, FFAR4,
EPS8, LIMA1, SYNE2, ACE2, PLXND1, SPRY2, DIAPH1, SLC6A19, TRPV1, MTMR9, SLC6A6, SLC7A9, GUCY2D, GPR88, TMEM67, MYO1C, EPS8L3, SLC7A5, ARHGEF4, SLC38A4, KCNA2, SCNN1A, ROM1, DRD2, PPP1R9B,
SLC34A3, KCNC1, CELSR3, TRPC2, PACSIN2, KCNC2, DPP4, NCKAP1, SNAP29, AQP1, PLB1, CD44, PLCG1, PSD, PROM2, USH2A, CNGA2, PDXP, PTPRJ, PDE6A, CIB2, SMO, EPB41L5, GABRA3, BBS7,
CNTNAP2, PLA2G4F, PIP5K1A, RASGRP2, RAP2A, SLC9A3, GNAT2, JCAD, SLC39A6, ADGRV1, PALM, SLC28A3, GPR161, KCNC3
